Organism: Xenopus tropicalis
Source: Gene Ontology annotations
Aspect: molecular function
Evidence codes: IBA biological aspect of ancestor; IEA electronic annotation

Genes annotated directly: enables, IEA; IBA (33):
XB5880541 cyp2d6 cyp2a6.8 cyp2a13l cyp2k1.3 LOC101731511 MGC69416 XB5798854 cyp2g1 cyp2c8.2 cyp2w1 cyp2a6.3 cyp2u1 cyp2a6.6 XB5919979 cyp2a6.4 XB5848842 cyp2c8 cyp2k4 cyp2a6.5 XB5769266 cyp2a6.2 MGC69353 cyp2w1l cyp2j6l
MGC108322 LOC100497899 XB5761350 LOC100495359 LOC100494106 cyp2c8l LOC100491773 cyp2a6.7

Genes annotated directly: enables, IEA (22):
cyp3a4.2 cyp1d1 cyp2k1.4 cyp2a6.11 cyp4b1.2 LOC100495518 cyp2h2.2 cyp2k1.2 cyp2h2 cyp2k4.2 cyp3a5 cyp2a6.10 cyp2a6 cyp1a1 cyp21a2 LOC116410450 cyp4b1 coq6 cyp3a4 cyp2k1.5 cyp2a6.9 cyp2k6.4

Genes annotated directly: enables, IBA (33):
cyp2k4.4, cyp2j6, cyp2e1.2, LOC100495200, cyp2f1, LOC100492165, LOC100494435, cyp2k6.3, cyp2k6.2, LOC100145323, LOC100494741, LOC105945483, LOC105947503, cyp2b6, cyp2c37, LOC116406636, LOC100490986, cyp2ac1, LOC100036663, cyp2k1.8, cyp2k1.7, cyp2f1.2, LOC101732279, cyp2r1, LOC100145285,
LOC100491603, LOC100497808, LOC116406635, LOC100494900, cyp2c19, LOC116406634, cyp2j2, cyp2f1l

Further genes annotated to more specific terms (19):
cyp17a1, cyp19a1, cyp1b1, cyp1c1, cyp46a1, cyp46a1.2, cyp46a1.3, cyp46a1.4, cyp46a1.6, cyp4v2, cyp4v2.2, cyp51a1, cyp7a1, cyp8b1, cyp8b1.2, hmox1, hmox2, LOC100498621, sqle

GO term: oxidoreductase activity, acting on paired donors, with incorporation or reduction of molecular oxygen, reduced flavin or flavoprotein as one donor, and incorporation of one atom of oxygen
Catalysis of an oxidation-reduction (redox) reaction in which hydrogen or electrons are transferred from reduced flavin or flavoprotein and one other donor, and one atom of oxygen is incorporated into one donor.
Identifier: GO:0016712
Parent terms: is a monooxygenase activity; is a oxidoreductase activity, acting on paired donors, with incorporation or reduction of molecular oxygen
Child terms with annotated genes: heme oxygenase (decyclizing) activity (2); squalene monooxygenase activity (1); steroid 17-alpha-monooxygenase activity (6); steroid 21-monooxygenase activity (1); cholesterol 7-alpha-monooxygenase activity (1); sterol 12-alpha-hydroxylase activity (2); sterol 14-demethylase activity (1); cholesterol 24-hydroxylase activity (6); aromatase activity (1); fatty acid omega-hydroxylase activity (2)
